microRNA set: Ice2
Species: Mus musculus
Database: miEAA, miRTarBase mature

microRNAs (11):
mmu-miR-1192 mmu-miR-30a-5p mmu-miR-30b-5p mmu-miR-30c-5p mmu-miR-30d-5p mmu-miR-30e-5p mmu-miR-340-5p mmu-miR-384-5p mmu-miR-466n-3p mmu-miR-495-3p mmu-miR-5101
